Osteophytes
Homo sapiens, Rat Genome Database disease ontology annotations

Bony outgrowth usually found around joints and often seen in conditions such as ARTHRITIS.

Identifier: DOID:9004091
Synonyms: bone spur; bone spurs; osteophyte
Parent terms: is a exostosis
Evidence codes: ISO sequence orthology

Genes annotated directly (2):
- IGF1 (insulin like growth factor 1): ISO PMID:10499542
- GH1 (growth hormone 1): ISO PMID:10499542
